# response to molecule of fungal origin (GO:0002238)

Organism: Rattus norvegicus
Source: miEAA, GO Annotations indirect mature

microRNAs (2):
- rno-miR-344b-1-3p
- rno-miR-144-3p
